# FEZF1 (FEZ family zinc finger 1)

Organism: Homo sapiens
Source: ChEA3 tissue library, hematopoietic
Content: genes co-expressed with the factor in samples of this tissue

Co-expressed genes (300):
IL22RA1, SNCB, ATOH1, RP11-1379J22.7, CH17-118O6.4, OR4X1, RP11-21I4.2, YR211F11.2, RP11-536P16.4, SPRR4, OR51A2, RP1-215K18.4, RP11-536P16.8, OR2V2, RAB5CP2, MEMO1P4, IGLVVI-25-1, RP1-154J13.3, AC002069.6, NMNAT1P5, ELSPBP1, NKX1-1, RP11-54P19.1, GCNT1P4, OR51F5P,
GAS2L1P1, OR2H4P, GAST, GPR6, RP11-263F14.3, OR52J2P, OR10D1P, CCT8L2, CTC-320C6.1, CGB3, RP11-31H15.2, RP11-402P6.3, RP11-402P6.4, FOXN3P1, SPMAP2, RPL5P21, UBE2MP1, AC097463.1, KLHL38, OSBPL9P4, APCS, COX6B1P6, ASS1P7, PRAMEF8, CSAG4,
NEUROD6, DUXAP6, RFPL4AP1, BCL9P1, OR2L3, RP11-598O8.1, MROH2B, OR2J2, FAM187B, ADAM24P, ELOA3BP, AC004945.1, OR51F4P, HSD3BP5, RP11-146E13.5, RP11-521C20.1, RP11-1H8.6, GPR15LG, ASB9P1, AC024082.3, OR6V1, AKR1B10P1, RP11-707E21.1, HAO2, ZNF402P,
OPN4, RP11-462H3.2, SRD5A3P1, ZNF733P, LA16C-60H5.7, OR2L5, OR7E155P, BARHL1, AC018641.7, RP11-432M8.14, PPP1R26P4, RP1-153P14.3, RP4-808O4.2, RP11-959F10.4, ZNF859P, FGF20, RP5-1158E12.2, OR11G2, VN1R68P, GREP1, SNX18P1Y, OSBPL9P3, RBMXL3, NPM1P14, MTCO2P6,
ARHGAP23P1, RCN1P1, RP11-719N22.1, UGT2B10, RP11-983G14.5, RP11-74D3.2, RP11-49I11.2, RP11-444B24.2, TCP10L2, RP11-497J7.1, RP11-493G17.4, TUBA3E, CTB-60B18.10, HS6ST1P1, RP11-566K19.11, ZNF285CP, OR13C4, NMNAT1P4, P2RX2, KRT8P11, KNCN, PPM1AP1, DGAT2L6, OTOL1, IGLV3-26,
SLC25A2, PRSS54, KCNJ4, RNASEH1P2, OR4C45, RP11-390F10.3, SMPD4P2, PPP1R1AP2, OR51T1, TBC1D21, CTB-50L17.2, OR52B4, VN1R79P, RP5-837I24.1, SCGB2A1, MTAPP1, SCN10A, CIMIP1, ZSCAN12P1, RP11-136C24.3, SLC13A2, OR51G2, RP11-399D15.1, AWAT1, OR9Q2,
CFHR4, SPATA31D1, PRAMEF12, OR2L2, TRPM5, AC226119.4, SP3P, OR2L1P, AC013268.3, SPATA31A6, RP11-289A15.1, OR1M1, RP11-496I2.5, FTH1P11, UST, OR13D2P, RP11-304C16.2, DNAJB3P, RP11-166J5.1, RP11-748H22.2, HMGN1P36, MMP20, OR8G5, OR2T35, AC000095.9,
RNF112, TBC1D3JP, PCDHB7, THSD7B, GCSHP2, DPP9, CT476828.21, CT476828.5, KCNA10, RP11-431K24.2, RP5-875O13.6, RP11-551G24.3, SDR16C5, GRPEL2P3, OR4V1P, RP11-674I16.1, ZBTB12BP, VN1R20P, ASAH2, FAM90A17, RP11-129B9.2, CYP2D7, LIN28AP1, PADI6, ABCG4,
RHBDF1P1, FRG2LP, RP11-107P7.6, UMOD, KRT6C, IGHV1OR21-1, SLC25A47, RP13-39P12.2, ACE2, C19orf48P, USP17L1, SOWAHB, RP1-203P18.1, MUC20P1, RP11-255I10.1, RBMX, BIN2P2, TUBA3GP, PRAC2, CHRNA4, ALG1L8P, AC004066.2, AC092573.2, OR4A40P, GMNC,
SMIM2, ST13P21, ACTN2, RP11-120I21.3, SLC22A13, KLF17P1, FOLR1, ZNF962P, RP11-651J20.1, MYOC, EMILIN3, C17orf78, C3P1, PLEKHB1, OR3A2, AC004386.4, OR11H13P, KCNS3, PRAMEF25, RP11-382N13.3, OR51D1, RP1-106C24.1, MARK2P10, RP1-142F18.2, H1-8,
CICP9, CTD-2265D6.2, SLC35G6, AC084121.17, AC091493.1, OR8T1P, SPATA31E3P, PROP1, HOMER2P2, AC090945.1, PHB1P1, SLC2A3P2, FOXA2, ZBED1P1, VHLL, RP5-1136G2.1, SLC6A10P, KRT85, CALB1, MYOCD, SNHG32, RABGGTB, NHERF4, RP11-402P6.13, GOLGA6L2,
FCRLB, OR52B2, CCT5P1, HABP2, VN1R78P, SPRR1B, NOC2LP1, RP11-667F9.1, VN1R21P, LHX8, PANX3, RP11-700F16.2, RP11-597A11.4, KCNC1, CMYA5, CELF5, SALL1P1, SCAND3, BNC1, ZAR1L, RP1-172B20.6, RP4-809F18.1, SLC25A48, PRSS22, GAPDHP38
